Pathway: Refsum Disease
Species: Mus musculus
Database: SMPDB, Enrichment Map gene sets
Identifier: SMP0000451
Note: members projected from human orthologs

Genes (6):
Abcd1, Abcd2, Aldh3a2, Hacl1, Phyh, Slc27a2
